pericarditis
Mus musculus, Alliance of Genome Resources disease annotations

A pericardium disease that is characterized by an inflammation of the pericardium and has symptom chest pain.

Identifier: DOID:1787
Synonyms: pleuropericarditis
Parent terms: is a pericardium disease
Evidence codes: IEA electronic annotation

Associated genes (1):
- Prg4 (proteoglycan 4 (megakaryocyte stimulating factor, articular superficial zone protein)): implicated via orthology, IEA based on PRG4 (Hsa)
